secretory granule membrane
Xenopus laevis, Gene Ontology annotations

The lipid bilayer surrounding a secretory granule.

Identifier: GO:0030667
Parent terms: is a cytoplasmic vesicle membrane; is a bounding membrane of organelle; part of secretory granule
Child terms with annotated genes: dense core granule membrane (1); chromaffin granule membrane (9); zymogen granule membrane (4)
Aspect: cellular component
Evidence codes: ISS sequence or structural similarity

Genes annotated directly (1):
- slc30a8.L (solute carrier family 30 (zinc transporter), member 8 L homeolog): located in, ISS

Further genes annotated to more specific terms (14):
- anxa4.L (annexin A4 L homeolog)
- anxa4.S (annexin A4 S homeolog)
- atp8a1.L (ATPase, aminophospholipid transporter (APLT), class I, type 8A, member 1 L homeolog)
- atp8a1.S (ATPase, aminophospholipid transporter (APLT), class I, type 8A, member 1 S homeolog)
- cadps.L (Ca2+ dependent secretion activator L homeolog)
- cyb561.L (cytochrome b561 L homeolog)
- dbh.S (dopamine beta-hydroxylase (dopamine beta-monooxygenase) S homeolog)
- dnajc5.S (DnaJ heat shock protein family (Hsp40) member C5 S homeolog)
- slc17a9.L (solute carrier family 17 member 9 L homeolog)
- slc17a9.S (solute carrier family 17 member 9 S homeolog)
- slc30a2.L (solute carrier family 30 member 2 L homeolog)
- slc30a2.S (solute carrier family 30 member 2 S homeolog)
- syt1.S (synaptotagmin 1 S homeolog)
- syt5.L (synaptotagmin 5 L homeolog)
